FOXA3 (forkhead box A3) (part 2 of 3)
Homo sapiens, UniBind robust binding sites

Method: ChIP-seq peaks with a well-placed motif match, within 1000 bases of a transcription start site; from most of the collection's experiments

Genes with a site, most supported first, continued:
IGFALS, LINC00254, ENSG00000289722, NPW, NHERF2, RNPS1, ENSG00000260778, AC106820.4, ATP6V0C, ENSG00000259784, SRRM2-AS1, ZG16B, AC004233.1, AC004233.2, MMP25, RNU1-22P, AC108134.3, ZNF213-AS1, ZNF213, ZNF174, ZSCAN32, CREBBP, GLIS2-AS1, PAM16, DNAJA3,
AC012676.3, CDIP1, UBALD1, SEPTIN12, SMIM22, SEC14L5, C16orf89, VPS51P1, LITAFD, AC012178.1, ENSG00000261617, AC007014.2, RMI2, PRM3, LOC124900380, LOC105371083, SNN, GSPT1, ENSG00000259899, ENSG00000262801, LINC02186, AC136443.3, MIR3179-1, BMERB1, AC026401.1,
AC026401.2, SMG1, ENSG00000260352, AC099518.6, LOC124903658, GP2, UMOD, ACSM5, ACSM2A, ACSM2B, ENSG00000274730, REXO5, ERI2, LOC107984888, MIR3680-1, ENSG00000260395, EEF2K, ENSG00000280400, UBFD1, EARS2, AQP8, IL4R, AC106739.1, SULT1A2, ENSG00000291188,
ENSG00000284685, AC009093.6, ENSG00000205534, ENSG00000279583, MIR3680-2, MAZ, AC009133.4, PRRT2, ENSG00000238045, ENSG00000280893, DOC2A, YPEL3, YPEL3-DT, ITGAL, AC116348.3, ZNF764, ZNF688, AC002310.2, ZNF689, ENSG00000289491, ENSG00000260678, FBRS, RNF40, CFAP119, FBXL19,
FBXL19-AS1, AC135050.3, PRSS8, ZNF843, AC074050.2, CLUHP3, KRABD5, ZNF267, ENSG00000280376, ORC6, ENSG00000260782, RNA5SP424, AC096996.3, ABCC11, AC026470.3, RPL34P29, MIR6771, NKD1, AC007608.2, ENSG00000260249, LINC02168, SOD1P2, ENSG00000261047, LOC107984901, RPGRIP1L,
FTO, ENSG00000280392, AC007496.1, IRX3, ENSG00000245694, AC106742.1, MMP2, ENSG00000228695, CES1P1, CES1, AC092140.1, OGFOD1, NUDT21, MT1A, ENSG00000205361, ENSG00000291095, ENSG00000205360, MT1F, HERPUD1, NLRC5, CPNE2, ENSG00000260148, PSME3IP1, AC009090.1, CX3CL1,
ENSG00000288753, KIFC3, LOC388282, CSNK2A2, AC009107.1, AC012325.1, BEAN1, BEAN1-AS1, ENSG00000260851, ENSG00000288854, CES4A, ENSG00000280334, TRADD, FBXL8, NOL3, RIPOR1, AC027682.4, LCAT, DPEP2, ENSG00000289618, AC020978.6, ENSG00000279621, SLC7A6, RNU6-1262P, SMPD3,
AC099521.3, ZFP90, ENSG00000260914, EXOSC6, DDX19B, ENSG00000260537, ENSG00000260156, RNU6-208P, AC009097.3, SNORD71, ENSG00000279592, IST1, AC009087.1, DHX38, TXNL4B, ENSG00000279591, ZFHX3, AC116667.1, HCCAT5, RNU6-237P, ZNRF1, AC099508.2, CFDP1, AC009163.7, TMEM231,
AC025287.2, ENSG00000166848, CPHXL, MON1B, LINC02131, NUDT7, AC079414.3, WWOX-AS2, DYNLRB2, ENSG00000259867, CDYL2, ARLNC1, CMIP, HSD17B2, MPHOSPH6, ENSG00000261029, OSGIN1, MBTPS1, ENSG00000260018, HSDL1, DNAAF1, KLHL36, CRISPLD2, KIAA0513, ENSG00000289551,
LINC02139, RNU1-103P, COX4I1, EMC8, ZCCHC14, CYBA, MVD, SNAI3-AS1, ZNF778-DT, ANKRD11, ANKRD11-AS2, ENSG00000287351, TCF25, MC1R, URAHP, RPH3AL, ENSG00000262294, LIAT1, LOC105371430, CRK, SLC43A2, RN7SL105P, RILP, WDR81, SERPINF2,
RAP1GAP2, ASPA, HASPIN, ENSG00000263219, AC118754.2, PELP1, PELP1-DT, ZMYND15, CXCL16, ENSG00000280254, MINK1, ENSG00000230201, SPAG7, AC004771.4, C1QBP, DERL2, MIS12, TEKT1, BACC1, SLC16A13, ASGR1, ELP5, CTDNEP1, SLC2A4, AC003688.2,
SNORA48, CD68, SHBG, ATP1B2, CNTROB, AC129492.2, PER1, TMEM107, ENSG00000266824, AURKB, AC087501.4, AC118755.1, LINC00670, ARHGAP44, ARHGAP44-AS1, ENSG00000279567, FBXW10B, ENSG00000227790, ENSG00000290377, ENSG00000237057, AC002553.1, ENSG00000243686, PIGL, ENSG00000265401, AC093484.2,
RNASEH1P2, ENSG00000225442, NT5M, PEMT, SMCR5, DRC3, TOM1L2, FBXW10, PRPSAP2, ENSG00000289213, EPN2, ENSG00000290544, ALDH3A1, ULK2, DHRS7B, MAP2K3, WSB1, MIR4522, KSR1, NOS2, TNFAIP1, IFT20, ENSG00000273171, VTN, RPS7P1,
PIGS, ENSG00000265168, RPL23A, SNORD42B, DHRS13, TAOK1, MIR4523, ENSG00000264435, NSRP1, AC104984.2, hsa-mir-423, MIR423, MIR3184, AC127024.2, RN7SL45P, AC003101.2, COPRS, LRRC37B, AC079336.1, TMEM98, AC022706.1, SLFN12, PEX12, AC015849.4, CCL16,
ENSG00000275688, CCL15, CCL3-AS1, GGNBP2, ENSG00000275613, YWHAEP7, MRPL45, RPL19, CDK12, ERBB2, GRB7, GSDMB, ORMDL3, PSMD3, SNORD124, MIR6884, THRA, NR1D1, ENSG00000279199, RARA, ENSG00000279775, ENSG00000264488, KRT23, KRTAP3-1, KRTAP2-3,
TBC1D3P7, KRT15, KRT19, ACLY, ODAD4, C17orf113, STAT5B, EZH1, WNK4, PSME3, RNU6-287P, G6PC1, LOC124900400, RPL27, IFI35, VAT1, BRCA1, NBR1, ENSG00000267002, ENSG00000267340, ENSG00000279602, MIR2117HG, MIR2117, ETV4, MPP3,
ASB16, AC015936.2, MIR6784, HEXIM1, AC142472.1, HEXIM2, ENSG00000224505, HEXIM2-AS2, ARHGAP27, PLEKHM1, ENSG00000291175, ENSG00000289729, ARL17B, ARL17A, WNT3, ENSG00000263798, AC018521.2, PRR15L, NFE2L1, NFE2L1-DT, AC091179.1, B4GALNT2P1, ENSG00000240995, SPOP, FAM117A,
AC027801.1, DLX4, PDK2, ENSG00000250282, H1-9P, AC005921.2, ANKRD40, ENSG00000278963, AC005920.1, AC005920.3, SPAG9, MBTD1, UTP18, HLF, RNU6-1158P, AKAP1, AKAP1-DT, MSI2, ENSG00000286732, AC015845.2, VEZF1, ENSG00000280233, SRSF1, ENSG00000266086, ENSG00000279069,
SUPT4H1, LOC124904154, ENSG00000290039, RNVU1-34, RAD51C, TEX14, IGBP1C, MIR301A, PRR11, SKA2, SMG8, MIR4729, DHX40, CLTC, AC091271.1, H3P42, PPM1D, BCAS3, BRIP1, AC005972.3, AC005828.4, LIMD2, TEX2, PECAM1, DDX5,
SMURF2, ENSG00000291117, ENSG00000264057, APOH, ENSG00000289587, PITPNC1, BPTF, ENSG00000237854, LOC124904048, ENSG00000291214, AC007780.1, FAM20A, ENSG00000283376, ABCA9-AS1, SEC24AP1, ABCA6, ABCA5, MAP2K6, ENSG00000267653, LINC02097, ENSG00000288605, ENSG00000227036, ENSG00000266501, AC097641.2, MTNAP1,
CPSF4L, LINC00469, RPL38, TTYH2, MGC16275, RNA5SP448, GPRC5C, LOC107985074, HID1, ENSG00000270993, SUMO2, GRB2, MIR3678, LLGL2, AC087749.2, H3-3B, CDK3, FOXJ1, RNF157-AS1, UBALD2, SPHK1, SNORD1B, AC015802.1, LOC122455342, ENSG00000267084,
LOC105274304, AC111182.1, LINC01987, TMC6, TK1, AFMID, ENSG00000267737, SOCS3, SOCS3-DT, LOC124900399, SCAT1, CYTH1, TIMP2, CBX8, AC100791.2, AC116025.2, CCDC40, TBC1D16, RNF213, AC127496.6, BAIAP2-DT, TEPSIN, NDUFAF8, PDE6G, SLC25A10,
GCGR, AC145207.2, CSNK1D, ENSG00000287737, ENSG00000279744, RAB40B, ENSG00000289945, FN3KRP, ENSG00000263063, AC024361.1, QTGAL, IL9RP4, CLUL1, AP001178.3, ADCYAP1, AP001025.1, TGIF1, ENSG00000262001, AP002478.2, AP005203.1, ZBTB14, MIR3976HG, MIR4317, LOC124900409, LOC124904242,
MTCL1, GACAT2, NDUFV2, ENSG00000265257, ENSG00000288939, ANKRD12, NDUFV2-AS1, RALBP1, LINC02856, ENSG00000266891, AP005120.1, GNAL, AP005137.2, IMPA2, ENSG00000266955, ENSG00000280302, ENSG00000289550, RNU6-170P, AFG3L2, PRELID3A, AP005482.2, ENSG00000267656, RN7SL362P, RNMT, MIMS1,
RPL36AP49, RNU6-316P, ENSG00000265758, GATA6, GATA6-AS1, CABLES1, LINC02958, TTC39C, TAF4B, AC007996.1, ENSG00000265888, ENSG00000289619, DSG2, TTR, RNF125, ENSG00000263917, RNF138, ENSG00000265008, LOC112268208, ENSG00000228835, RPS27P28, DTNA, ENSG00000289867, AC090229.1, PIK3C3,
AC087683.2, IER3IP1, ENSG00000267228, MIR4527HG, SMAD2, SMAD7, DYM, AC100778.1, AC100778.4, ENSG00000266997, NEDD4L, ENSG00000267396, ALPK2, ZCCHC2, BCL2, VPS4B, DOK6, ENSG00000279221, SOCS6, RPS2P6, ENSG00000288828, ENSG00000278971, AC009704.3, ZNF516-AS1, ZNF516-DT,
ENSG00000266256, ENSG00000276397, CCND3P2, MBP, CTDP1, CTDP1-DT, PARD6G, PLPP2, SHC2, TPGS1, ENSG00000266933, BSG, ENSG00000267751, ENSG00000267530, LOC101928450, CFD, MED16, RNU6-9, ARID3A, ENSG00000267736, STK11, AC005330.1, PWWP3A, DAZAP1, UQCR11,
ENSG00000267059, TCF3, REXO1, AC012615.4, KLF16, AMH, PEAK3, TIMM13, LMNB2, RNU6-993P, MIR7850, TLE2, TBXA2R, PIP5K1C, ZFR2, SNORD37, EEF2, ENSG00000280239, HDGFL2, AC011498.1, LRG1, ENSG00000267385, TIPE1, MYDGF, DPP9,
ENSG00000290068, PLIN3, UHRF1, ENSG00000233270, RPL36, HSD11B1L, MICOS13, NRTN, ENSG00000289543, FUT5, RFX2, ENSG00000284490, SLC25A23, TNFSF9, TNFSF14, AC008760.2, TRIP10, GPR108, INSR, XAB2, PET100, ENSG00000268400, FBN3, AC022146.2, ENSG00000267986,
ADAMTS10, NFILZ, ZNF426, ZNF426-DT, FBXL12, UBL5, C3P1, AC020931.1, S1PR2, AC011511.3, ICAM5, ICAM4-AS1, ENSG00000167807, FDX2, PDE4A, KRI1, ILF3, ILF3-DT, HIKESHIP2, LDLR, SPC24, ENSG00000267174, CCDC159, SWSAP1, AC024575.1,
EPOR, ELOF1, ZNF627, ZNF491, ZNF439, ZNF69, ZNF763, ENSG00000214189, ENSG00000290812, ENSG00000248406, ZNF799, ENSG00000268744, ZNF443, ENSG00000268870, ZNF709, ENSG00000269755, ENSG00000269693, AC018761.3, JUNB, FARSA, ENSG00000279044, LYL1, YJU2B, ZSWIM4, BRME1,
CC2D1A, C19orf67, PRKACA, LOC124904642, ASF1B, ADGRL1-AS1, AC011509.3, TECR, DNAJB1, MIR639, AKAP8, AC005785.1, CYP4F3, CYP4F12, CYP4F11, TPM4, ENSG00000279198, HSH2D, FAM32A, AP1M1, AC020911.3, KLF2, EPS15L1, SIN3B, OCEL1,
ENSG00000269095, ABHD8, MRPL34, NIBAN3, FCHO1, RPL18A, ARRDC2, ENSG00000273654, MAST3, ENSG00000269145, RAB3A, AC005759.1, JUND, MIR3188, RN7SL513P, GDF15, MIR3189, ELL, UBA52, CRTC1, COPE, DDX49, ENSG00000288837, ENSG00000213999, ZNF101,
ZNF737, ENSG00000280171, ZNF429, AC092329.4, UQCRFS1, UQCRFS1-DT, CCNE1, AC008798.2, RPL9P32, ENSG00000266910, ENSG00000267692, DPY19L3, DPY19L3-DT, SLC7A9, AC008738.1, ENSG00000289378, LSM14A, GARRE1, AC010504.1, ZNF181, AC020910.5, ZNF30, ENSG00000270876, GRAMD1A, HPN,
LSR, AC002128.2, HAMP, AC002511.1, ENSG00000288731, ENSG00000289246, DMKN, GAPDHS, RBM42, ENSG00000226510, ZNF461, ZNF790, ZNF585A, ZNF585B, ZNF383, ZNF570, ZNF569, ZFP30, ZNF607, ENSG00000267552, ENSG00000267375, RINL, SARS2, PAK4, SUPT5H,
DLL3, EID2B, AC011500.3, EID2, ENSG00000269519, CCNP, PRX, SERTAD1, AC010271.2, SERTAD3, SERTAD3-AS1, CYP2S1, TMEM91, TGFB1, ENSG00000255730, EXOSC5, BCKDHA, AC011462.2, PCAT19, CIC, MEGF8, ENSG00000213904, XRCC1, PINLYP, L34079.3,
KCNN4, ZNF221, ZNF222, ENSG00000267022, ENSG00000267144, ZNF224, ZNF226, AC138470.2, ZNF233, CEACAM16-AS1, CLPTM1, NKPD1, RTN2, PPM1N, OPA3, EML2, MIR330, GIPR, ENSG00000267395, BBC3, ENSG00000278999, SULT2A1, AC011466.1, CYTH2, LOC105372430,
LMTK3, SULT2B1, SACK1E, SEC1P, MAMSTR, RNU6-317P, LOC105372432, PPP1R15A, GYS1, RUVBL2, AC011450.1, PIH1D1, AP2A1, FUZ, TBC1D17, AKT1S1, VRK3, ZNF473, CTU1, LIM2, ZNF615, ZNF841, ZNF616, ZNF766, ZNF480,
AC010320.3, ENSG00000288953, ENSG00000291131, ZNF765, ZNF761, TPM3P9, VN1R103P, ZNF331, ENSG00000270347, ENSG00000238150, CNOT3, MBOAT7, TSEN34, ENSG00000224579, ENSG00000267265, RDH13, TNNT1, PTPRH, TMEM86B, KMT5C, AC020922.4, TMEM190, AC020922.3, ZSCAN5A, ZSCAN5A-AS1,
AC006116.6, AC006116.9, ZNF542P, ZNF460, ZNF460-AS1, ZNF547, TRAPPC2B, ENSG00000268133, ZNF17, ZNF772, ENSG00000268163, ENSG00000268266, ZNF550, ZNF211, ENSG00000268750, ZNF587B, ZNF274, SLC27A5, AC012313.9, MZF1, RPL23AP79, SH3YL1, ENSG00000290112, TRAPPC12, ADI1,
LOC124907725, ENSG00000289136, RSAD2, CMPK2, ENSG00000236790, LOC105373411, ID2-AS1, ENSG00000242136, ENSG00000289033, AC104794.4, HPCAL1, RNU7-176P, ENSG00000230952, GREB1, AC106875.2, LOC100506405, LPIN1, TRIB2, AC009486.2, AC073062.1, MYCN, GACAT3, LINC01376, APOB, AC010872.2,
AC012506.2, RPS13P4, ENSG00000286829, ASXL2, ADGRF3, CIMIP2C, MAPRE3, MAPRE3-AS1, GTF3C2, GTF3C2-AS2, ZNF513, IFT172, GCKR, AC104695.4, AC074011.1, TOGARAM2, CLIP4, AC105398.1, CAPN13, SPAST, NLRC4, YIPF4, TTC27, RASGRP3, CRIM1,
CRIM1-DT, VIT, HEATR5B, GPATCH11, SULT6B1, CEBPZOS, ENSG00000285925, RMDN2, AC009229.2, ATL2, AC016995.1, LINC02613, SRSF7, GEMIN6, SOS1, MAP4K3, MAP4K3-DT, ENSG00000227028, MTA3, ZFP36L2, LINC01126, ENSG00000219391, PRKCE, EPAS1, LINC01820,
AC093732.1, AC073283.1, MSH2, FBXO11, LOC100506235, ERLEC1, ENSG00000115239, ACYP2, CIMIP6, ENSG00000237887, AC092839.2, SPTBN1, PAPOLG, AC010733.2, ENSG00000212978, DEMA1, USP34, USP34-DT, ENSG00000213486, FAM161A, ENSG00000289247, EHBP1, MDH1, WDPCP, AC012368.1,
LGALSL, ENSG00000223935, LINC02579, ENSG00000226756, ENSG00000288986, AC007880.1, LINC02245, SLC1A4, CEP68, SPRED2, ENSG00000283586, PCBP1, PCBP1-AS1, C2orf42, TIA1, ATP6V1B1, TEX261, ENSG00000258881, PAIP2B, NAT8, ALMS1P1, DUSP11, DGUOK, DGUOK-AS1, ENSG00000279201,
ENSG00000234521, M1AP, LOC102724482, LINC01291, AC104135.1, LINC01293, TACR1-AS1, TACR1, SUCLG1, ENSG00000289076, LINC01964, AC062037.3, VAMP5, ATOH8, AC012511.1, CYTOR, ENSG00000284879, FABP1, EIF2AK3, EIF2AK3-DT, ENSG00000291142, ENSG00000287362, ENSG00000248821, TMEM127, AC021188.1,
KANSL3, LMAN2L, CNNM3, ENSG00000289135, ZAP70, MGAT4A, CHST10, LINC01849, CNOT11, LOC105373514, ENSG00000281162, ENSG00000289167, IL1R2, LINC01831, AC108058.1, FHL2, RPL27AP4, ENSG00000240935, ENSG00000291125, SULT1C2, GMCL1P2, SULT1C4, ENSG00000271284, LIMS1, GCC2-AS1,
BCL2L11, MIR4435-2HG, DBF4P2, AC017002.6, ENSG00000236307, CHCHD5, IL37, IL1RN, PAX8-AS1, DDX11L2, LOC124906194, LOC124907878, ENSG00000224967, LOC102723413, SCTR-AS1, TMEM177, EPB41L5, INHBB, LINC01101, CLASP1, NIFK-AS1, MAP3K2, MAP3K2-DT, PROC, AC010976.1,
AMMECR1L, PLEKHB2, AC097532.2, AC097532.3, NCKAP5, MAP3K19, G3BP1P1, MCM6, DARS1, DARS1-AS1, HNMT, KYNU, SFXN4P1, ENSG00000279876, ENSG00000229143, ORC4, MBD5, EPC2, AC105402.4, LOC105373682, RIF1, CACNB4, ENSG00000283228, AC012066.2, RPRM,
LINC01876, NR4A2, ERMN, ACVR1, UPP2, PKP4-AS1, BAZ2B-AS1, LINC01806, PSMD14-DT, DPP4, IFIH1, GCA, FIGN, ENSG00000237844, COBLL1, AC019197.1, SCN2A, TTC21B, ENSG00000236107, SCN1A, ENSG00000238259, STK39, DHRS9, LOC124900531, RNU6-1006P,
TLK1, DLX1, DLX2, DLX2-DT, AC104088.3, ENSG00000232788, PDK1, ENSG00000225205, LINC01960, CIRSR, SCRN3, CHRNA1, RNU6-1290P, ATF2, MIR933, AC096649.1, ENSG00000289349, ENSG00000218175, AC074286.1, ENSG00000237655, OSBPL6, ENSG00000237298, UBE2E3, MIR4437, ENSG00000289389,
ITPRID2, NUP35, ENSG00000286980, ASNSD1, ASDURF, ENSG00000286165, NEMP2, NEMP2-DT, NAB1, AC005540.1, STAT1, CAVIN2, ENSG00000233766, ENSG00000213946, ENSG00000226242, SLC39A10, DNAH7, HECW2-AS1, COQ10B, AC020550.2, RFTN2, FTCDNL1, ENSG00000244301, ENSG00000237166, CFLAR,
CFLAR-AS1, CASP8, FLACC1, FAM117B, AC007679.1, INO80D, KLF7, MIR7845, AC096772.1, MIR4775, AC083900.1, PLEKHM3, RPL9P14, CRYGD, UNC80, ENSG00000288732, CPS1-IT1, SPAG16, ENSG00000196096, VWC2L, AC122136.1, ENSG00000233143, TNS1, AAMP, PNKD,
TMBIM1, SLC11A1, CTDSP1, LOC124906119, MIR375, CFAP65-AS1, CFAP65, CNPPD1, RETREG2, ENSG00000290093, LOC105373888, ENSG00000231802, CT75, IRS1, AC010735.2, SLC19A3, CCL20, LOC124907995, SP140L, RNU6-268P, AC017104.1, AC017104.3, COPS7B, NGEF, LOC101928881,
HJURP, AGAP1, AGAP1-IT1, RAB17, RAB17-DT, ENSG00000288857, UBE2F, ESPNL, HES6, ASB1, AC124861.1, GPR35, AGXT, MAB21L4, ENSG00000289556, SOX12, NRSN2-AS1, NRSN2, RBCK1, SLC52A3, SDCBP2, FKBP1A, ENSG00000274322, MIR6869, SIRPG-AS1,
LOC100289473, STK35, ZNF343, LZTS3, MAVS, SMOX, RPS4XP2, AL133396.2, SLC23A2, SHLD1, CRLS1, FERMT1, HSPBAP1P1, TMX4, ENSG00000229766, RPL23AP6, ENSG00000230990, AL161938.1, AL136460.1, SPTLC3, SEL1L2, MACROD2, OTOR, BFSP1, DSTN,
AL035045.1, OVOL2, KAT14, RN7SL14P, CFAP61, CRNKL1, KIZ, XRN2, AL117332.1, ENSG00000233492, LOC284788, LOC105372564, LINC00261, FOXA2, LOC124904963, ENSG00000279447, ENSG00000279164, CST5, ENSG00000236168, ACSS1, ENSG00000279322, NINL, FRG1CP, ENSG00000291100, RNU6-384P,
AL110115.2, TTLL9, ENSG00000286311, LOC101929698, RPL12P3, BPIFB1, CBFA2T2, EIF2S2, XPOTP1, AHCY, CDC42P1, ENSG00000231034, TP53INP2, NCOA6, ENSG00000279253, ENSG00000235214, EIF6, ENSG00000204183, GDF5, CEP250, MIR1289-1, FER1L4, LOC124904972, EPB41L1, RPN2,
AL034422.1, LBP, SNORA60, SNORA71E, AL023803.2, L3MBTL1, ENSG00000215467, JPH2, HNF4A, R3HDML-AS1, SERINC3, CCN5, PI3, SYS1, ACOT8, ZSWIM3, CTSA, NEURL2, NCOA5, SLC35H1, LOC124904917, ENSG00000289895, AL357558.3, PREX1, SNORD12,
ENSG00000277967, KRT18P4, AL161937.1, LINC01275, CEBPB-AS1, LINC01270, RN7SL672P, RIPOR3, RIPOR3-AS1, NFATC2, TSHZ2, ENSG00000231703, ZNF217, ENSG00000287886, MIR4756, BCAS1, AL133335.2, PFDN4, AL109806.2, LINC01716, RAE1, AL389889.2, PPP1R3D, FAM217B, AL450469.1,
AL357033.3, OGFR, OGFR-AS1, TCFL5, ENSG00000236527, AL096828.6, PPDPF, ENSG00000229299, TPD52L2, ENSG00000268858, ENSG00000290226, MYT1, PCMTD2, LOC105369292, AJ009632.2, MIR99AHG, ENSG00000226580, AP001442.1, APP, AP001439.1, AF124730.1, LINC00189, GRIK1-AS3, HUNK, MRAP-AS1,
LOC124905013, RCAN1, LINC01426, RUNX1-AS1, ENSG00000159216, SETD4, DOP1B, CLDN14-AS1, ENSG00000289221, CLDN14, HLCS, HLCS-AS1, ETS2, ENSG00000289445, GET1, ENSG00000227406, SH3BGR, FAM3B, MX2, MX1, AP006748.1, PCSEAT, C2CD2, TFF3, TFF1,
AP001625.2, AP001628.2, NDUFV3, ENSG00000237864, MIR6070, PDXK, ENSG00000289546, AP001056.1, LOC124905068, ENSG00000182912, KRTAP12-3, ENSG00000236382, AL844908.1, MIR6815, ENSG00000205424, C21orf58, PCNT, ENSG00000289511, AC007666.2, BCL2L13, UFD1, CDC45, TXNRD2, COMT, TANGO2,
DGCR8, AC007731.3, SNAP29, PI4KA, AIFM3, IGLVV-66, ENSG00000233720, IGLV7-43, IGLVI-42, ENSG00000253889, PRAME, PRAME-AS, ENSG00000275772, RSPH14, ENSG00000234928, LOC124900476, SMARCB1, GGT5, SPECC1L, ENSG00000215464, SPECC1L-ADORA2A, UPB1, ADORA2A-AS1, LRRC75B, BCRP3,
ENSG00000284233, ENSG00000237601, GRK3, GRK3-AS1, HPS4, TPST2, Z99774.1, MIATNB, ENSG00000275942, ENSG00000276991, PITPNB, TTC28-AS1, ENSG00000277460, Z93930.3, ZNRF3, RNU6-810P, ASCC2, RNU6-331P, SEC14L4, GAL3ST1, OSBP2, RN7SL633P, RNU6-1128P, PIK3IP1, ENSG00000228839,
ENSG00000236054, LARGE1, LARGE1-AS1, ISX, LINC01399, Z82244.1, MB, RBFOX2, APOL2, MYH9, AL022313.2, TXN2, EIF3D, MPST, TST, ENSG00000287236, AL022315.1, MICALL1, MAFF, CSNK1E, ENSG00000228620, ENSG00000286144, DDX17, NPTXR, AL022318.1,
APOBEC3C, ENSG00000284554, LOC124905119, TNRC6B, ENSG00000261202, ENSG00000229999, MRTFA, MCHR1, TOB2, ENSG00000289841, SREBF2, SEPTIN3, SMDT1, CYP2D6, ENSG00000227370, NDUFA6-DT, TCF20, ENSG00000182057, CYB5R3, TTLL1, BIK, SAMM50, ENSG00000224856, NUP50, KIAA0930,
SMC1B, RIBC2, Z95331.1, ATXN10, ENSG00000231711, FP325332.1, CERK, Z97192.1, BRD1, PANX2, TRABD, SELENOO, TRABD-AS1, NCAPH2, LMF2, TYMP, RPL23AP82, CRBN, SETMAR, ENSG00000144455, EDEM1, AC026202.3, LOC105376944, SSUH2, ENSG00000291007,
SETD5, MTMR14, CAMK1, JAGN1, EMC3, ENSG00000291224, ENSG00000272410, ENSG00000289763, GHRL, AC027128.1, PPARG, IQSEC1, ENSG00000228242, ENSG00000290044, SLC6A6, HACL1, BTD, ANKRD28, TBC1D5, SGO1, ENSG00000231304, UBE2E2, UBE2E2-DT, ENSG00000223791, UBE2E1,
NR1D2, NKIRAS1, THRB, ENSG00000228791, RARB, TOP2B, MIR4442, NGLY1, OXSM, ENSG00000287774, LINC01985, TGFBR2, CMTM6, CNOT10, CRTAP, VILL, DLEC1P1, ACVR2B-AS1, WDR48, SCN11A, LOC105377035, SLC25A38, RPSA, AC099332.1, AC099541.1,
CTNNB1, ENSG00000252409, TRAK1, LOC124906232, CCDC13-AS1, ZNF660, RTP3, LRRC2, CRIPTO, FAM240A, SETD2, ENSG00000227398, SNORD13P3, KIF9, KLHL18, MIR1226, RPS27P30, ZNF589, TREX1, IP6K2, ARIH2, ARIH2OS, QRICH1, ENSG00000290315, KLHDC8B,
IP6K1, UBA7, SLC38A3, SEMA3B, HYAL3, NAA80, RPL29, AC097637.3, TWF2-DT, TWF2, PHF7, BAP1, STAB1, SNORD19, ENSG00000252787, ENSG00000280904, SPCS1, NEK4, ITIH1, ITIH4, PRKCD, CCDC66, TASOR, SPATA12, DNAH12,
PXK, PDHB, ACOX2, FHIT, CADPS, ATXN7, MAGI1, TMF1, MITF, FOXP1, ENSG00000270562, LINC00870, LINC00877, ENSG00000163602, AC104435.2, MTCO3P47, PDZRN3-AS1, ENSG00000243694, CADM2, PROS1, CPOX, ST3GAL6, ENSG00000239445, ENSG00000184220, FILIP1L
